# nephronophthisis 20

Organism: Drosophila melanogaster
Source: Alliance of Genome Resources disease annotations
Evidence codes: IEA electronic annotation

A nephronophthisis that has material basis in homozygous or compound heterozygous mutation in the MAPKBP1 gene on chromosome 15q15.

Associated genes (1):
- Wdr62 (WD repeat domain 62): implicated via orthology, IEA based on MAPKBP1 (Hsa)

Identifier: DOID:0111127
Synonyms: MAPKBP1-RELATED CONDITION; NPHP20
Parent terms: is a nephronophthisis
